Lymph_Node-naive b cell
Homo sapiens, Harmonizome dataset Tabula Sapiens Gene-Cell Associations

naive b cell from lymph node associated with CL_0000788 (Tabula Sapiens)

Set type: cell type
Association: gene-cell type associations by differential expression of gene across cell types
Measurement: gene expression by RNA-seq

Genes (100):
TREML2 CD72 STAG3 IL4R ZCCHC18 BTLA BACH2 RASL11A CENPM CD79B COL19A1 KLF2 STEAP1B GPR18 ICOSLG HLA-DQA1 TCL1B SP140L FCMR ZNF318 CDCA7L AFF3 TAPT1 SYCP3 LINGO3
CD37 RNGTT SOCS1 BCL11A ZNF92 HVCN1 CD79A TLE1 SCN3A BTG1 CXCR4 RCSD1 SYN3 IRF8 FCER2 GNG7 CIITA TMEM156 NETO1 SLC25A45 ZNF439 CD83 ZCCHC7 PATL2 PLEKHA2
CNTNAP2 ADPRM SESN1 CD22 ITPR1 CDK5R1 ORAI2 ZNF669 CCDC62 DPPA4 ANKRD44 CD52 TP53INP1 RHOH OTUD1 ZNF107 SP100 GCSAM STK17A S1PR4 TNFRSF13C CRYZL2P-SEC16B DGKD LIMD2 GCNT1
LYL1 BTN2A2 MICAL3 TNFAIP8 TXNIP IRF4 CD69 TFEB PIK3IP1 HLA-DOB IL16 SNX22 KCNG1 RNASE6 FAM53B KHDRBS2 DCK PARP15 LETM2 ST6GAL1 ISG20 ZNF274 ZNF773 STK4 ADAM28
